histone methyltransferase binding
Danio rerio, Gene Ontology annotations

Binding to a histone methyltransferase enzyme.

Identifier: GO:1990226
Parent terms: is a enzyme binding
Aspect: molecular function
Evidence codes: IEA electronic annotation

Genes annotated directly (1):
- prdm4 (PR domain containing 4): enables, IEA
